Gene set: hsa-miR-4652-3p
Species: Homo sapiens
Database: Harmonizome dataset TargetScan Predicted Nonconserved microRNA Targets
Link: http://www.targetscan.org/cgi-bin/targetscan/vert_70/targetscan.cgi?mirg=hsa-miR-4652-3p
Set type: microRNA
Association: target gene-microRNA associations predicted using nonconserved miRNA seed sequences
Measurement: association by computational motif search

Genes (731):
PRR35, ARL5B, ZNF462, IGF2BP2, P2RY14, MAGEB6, PTPRZ1, TAOK3, NIPBL, TCF4, ZNF485, BRF1, C20orf202, MOSPD1, SHROOM3, ATP13A3, NPEPPS, CYCS, ICA1, CARD8, RUFY3, GNAT2, ERP44, REG4, SGO2,
IL17F, CPVL, TMEM196, RC3H2, TMEM209, MED12L, CNPY2, PCTP, SLC22A4, CERS1, PECR, MIDN, ZNF547, EDA2R, MSR1, SUPT3H, ZSWIM4, TMEM68, LPCAT2, NSRP1, TPRG1, OSTF1, TMEM67, RGS13, PRKG1,
PARP12, COX15, MYC, PPHLN1, RELN, GPHN, TMEM233, NR1H2, NDUFB4, SLAMF1, RXFP2, TMEM201, RINT1, ZNF624, ZFR, PDE6B, TYW2, THOP1, HOGA1, SLC9A6, PPM1B, ODAPH, DTWD2, CMSS1, ATMIN,
PPFIA2, TMTC4, SMOC2, MTBP, LAMP3, GPR22, LRIG1, CIBAR1, SLC38A6, SLC25A40, RSU1, ZRANB3, RBM12B, ALPK2, KCTD9, POLR1F, ZNF658, APOBEC3F, ARSB, ANKS1A, CLIP1, ZNF582, RASL12, TPM1, SP100,
ANGPT1, PPIC, GUF1, SYNPO2, LINC01565, PAQR5, HSPA12A, GOLGA8B, MAP3K15, POU1F1, DHX33, GABRA5, OTUD4, MSANTD2, DEK, IL10RB, IGF2R, KCNA1, NIPA1, COP1, PLAA, VGLL3, ZNF268, SRRM1, PXMP2,
ZBTB24, MAPDA, EGFL6, GBP5, GOLM2, TNFSF10, ANKRD36B, SP4, LIMD1, TRRAP, ARL8B, ZNF853, C6, CBFA2T3, HEPHL1, ALDH1L2, DCUN1D1, USP38, LGSN, LYRM1, PARD3, ELF1, HYAL4, LRP5, FZD6,
RHOBTB1, ZNF362, LILRB5, HCRTR2, UBE4A, VAC14, GPR160, TCP11L2, SEPTIN8, GPAT3, CDC14A, COL10A1, TBCEL, CCNG2, FAM43A, VPS4B, NHS, PIK3CA, MATCAP2, PURA, C5orf52, UPF3A, ACVR2A, ZNF214, EGLN1,
LOX, RAB3GAP1, AP5B1, ABCB1, GADD45A, DPP8, PKN2, SAXO6, MCU, BACE1, NAPG, FGFBP3, MFAP3L, CAGE1, ZNF805, TGFBRAP1, SDF2, SATB1, DICER1, RIPK2, FMO5, MCUB, TNFAIP2, C11orf87, SLC15A4,
PTGFR, ASB8, PAX7, PTGER3, CNOT4, AASDHPPT, TMT1A, CXCL11, PKP2, ELAPOR1, FBXW10, ADORA3, MBP, KCNG3, CRPPA, ITSN2, CLIC6, NCOA3, POTEM, EIF2AK2, TP63, ARHGEF38, MTHFD2L, VMA12, SH3RF1,
ATP11B, ANO3, CHUK, LRRC8A, CLDN16, JTB, PADI3, C6orf141, TCEANC, NKAIN2, DENND2C, TBX21, CARF, VRK3, CACNB4, KIAA0825, DENND4A, ZIC3, RNF146, GFRAL, GAPT, SRP72, CCR6, DENND1B, DIO1,
CPNE8, YY1, GDAP1L1, ZNF142, B4GALT1, SLCO3A1, DNAJC25, ZNF566, WARS2, PTMA, SLC25A53, TGOLN2, DISC1, RGS21, PLCL1, MRPL35, CCDC180, RNF2, XPNPEP1, FXYD6, WWC1, KCTD3, GSTT2, LEPR, ACSM2A,
HERPUD2, CDC14B, NALF1, TCF19, SLC25A27, IFI6, SLC30A5, SOSTDC1, SLC17A8, PHTF2, PHYH, MTOR, ZFP28, BICD1, COPS3, L1TD1, IL1RAP, GIPR, KCTD18, MAL, GSTT2B, ALPK1, NPAT, COMMD4, DSTN,
C1QL2, CABP5, KLHL5, TCF24, PLAAT5, PMP22, C17orf100, LOC100507462, PTPMT1, PDS5A, TRPC5, BTBD3, PPFIBP1, ZNF438, PELO, ATP2B4, CTSV, DSC2, TIRAP, SLC9C2, SNX24, ZNF146, TEK, POU2AF2, ARRDC4,
SAMD13, NOB1, ADAM9, PRR18, CALB1, VPS26A, GNRHR, ABI3BP, BAALC, KERA, BDNF, PJA2, TANC1, C5orf47, FNIP2, SEC22A, SNRPB2, NSMCE2, ACSM2B, DDX4, RPE, LSM14A, FBXO5, RPL36A, CC2D2A,
LNPK, KCNC1, LGMN, HS3ST5, PARP9, OGDH, H2BC5, EFHC2, KDELR1, ANKRD34C, MED29, CYP4F3, CYP4F2, ITGA4, GRIN3A, RAB3GAP2, PDLIM5, CFAP210, POP1, RIPPLY3, MCM9, CSGALNACT1, ALDH5A1, SMIM10, DPH5,
PLN, CEP19, CTSS, FAM133B, ZNF618, P2RY1, ORMDL1, ENPP4, ZBTB16, SLC14A1, TRHDE, ZNF546, POLR2C, COL21A1, TLR4, FBXO30, CLASP1, NEK2, CAST, OSER1, RNF150, PLPP5, ALOX15B, CCNJ, DDX60L,
GGCT, FEZF2, PDE1C, DOCK8-AS1, WDR82, ABHD12B, ZDHHC20, MAPK4, KCNH1, GOLPH3, STK26, SCRN3, RCBTB2, MAP3K13, SRFBP1, TERF1, GASK1B, CNNM2, SAMD12, CNMD, SMPDL3B, GBF1, TNC, MIMS2, TRIM67,
TNPO3, RASAL2, SNX25, ATCAY, CCR5, ZBTB44, SLC16A1, C1orf198, TACR3, PPM1K, HEXIM1, CCDC191, TJP1, C9, DNAH14, GPR19, FUT2, SNX18, NUP214, ZNF480, GOLGA6C, CENPT, SNAPC1, AHCTF1, LGALS4,
COL17A1, SH3GL1, RPEL1, ABLIM2, ACTN2, VPS13C, CDO1, FHL5, BANK1, TTC28, ANKS1B, HS3ST3A1, DRG2, ABI1, UBE2V2, UGT1A3, MIGA1, DOP1A, ITPR1, TIMM10B, SUPT7L, MT1H, CHRM2, SGCZ, CSN3,
BCL2L2-PABPN1, C10orf90, LRRC34, CLEC3A, MAP3K12, HSD17B11, LCMT2, MAP4K5, DESI1, FOXO3, RYR3, METTL18, WDR35, ADAMTS3, DPY19L2, PABPN1, ACSBG1, TRUB2, RSPO2, CRISP3, KRIT1, IGSF21, UGT1A10, KCNIP1, TRIM38,
ARHGAP32, SYNCRIP, ZNF419, FOXR2, ADAM10, LILRB4, UGT1A8, UGT1A1, UGT1A7, UGT1A6, UGT1A5, KLK7, UGT1A4, UGT1A9, ZNF2, TMEM132A, ZNF385B, SLC36A3, KDR, CDYL, OPRM1, KIT, FCER1A, COASY, FAM133A,
PKIB, DDX46, PPP3CA, WDR33, TNFRSF19, ZNF677, PRKCE, DIS3, GAS1, DMRT2, KTI12, MAB21L1, FGFR1OP2, KLF8, TMEM117, FAM20A, P2RY12, DDHD1, NT5C1B, PABPC4L, CXCL17, KLHL1, TLR7, RAD51D, RBM41,
NOX3, AFF2, FAM20B, NDUFAF4, ZSCAN23, NTRK2, MDFIC, ZNF648, RBMX, TIMM23, ADGRG4, TMEM213, KHDRBS1, MYCT1, LMAN1, ADAT1, LGR4, TMEM128, TSFM, CHAF1B, TAF8, HS2ST1, C1QL4, HEPACAM2, DKK2,
IFRD2, NID2, SEL1L3, INF2, NR4A2, TYW5, RNF180, IKZF3, ZNF682, TP53INP2, ARFIP1, BNIP3, THEMIS, ATF7IP, BBX, ELMOD2, EPHA4, LMOD3, ARPP19, RAD54B, SOST, ARID3A, PLEKHF1, TBC1D9, MYOCD,
LPAR4, HAUS5, CCL20, TP53AIP1, ATP6V1C1, GREM1, ADRA1A, RBIS, GK5, GOLGA8A, TRPM3, C5AR1, TMEM181, FKBP5, PLCXD2, ZNF117, PEX10, USP8, RNLS, SLC1A5, TIMM17A, SGTB, DNAH5, RP2, PEX12,
METTL25, RNF128, AIF1, INSYN2A, AGMO, PCDH18, ABCE1, COA8, CHERP, BCL11A, C2orf42, CDK19, TMEM192, ADCY3, SLC5A12, BCO2, STS, KRR1, PSMA5, GNAO1, ASB4, NOL4, ZFP42, CTTNBP2, ERCC6,
GDPD1, DMC1, CNKSR2, ARHGEF33, RBP2, METTL16, C6orf62, ITPRID1, CLEC12B, SPATA4, MAP3K21, BBIP1, STARD13, BLMH, ECT2L, RECK, TOB2, PGM3, MAP3K6, TUBE1, DNAH12, PABPC1, PABPC3, DIAPH3, SLC44A1,
LPAR5, WDR3, CREBRF, SLC6A4, HOXA1, CEP135, ERCC3, TRIM59, TANK, PLAAT3, EBF4, ENTPD1, AUH, NYAP1, SLA2, BTBD1, IFIT1, H2AZ2, EDNRB, CLEC7A, STAT3, PI15, ANKUB1, TENT5D, GORAB,
B4GALT5, TMOD1, ASPN, ZNF189, TRIM51, DAPP1, SSPN, ADNP2, ENOPH1, TAFAZZIN, EXOC5, ZFYVE26, LAMA4, NIPAL1, PLD1, MFSD8, COX19, OSTM1, CCDC144NL, PPM1A, EPB41L4B, PRDM5, IL33, SIM2, UBQLN2,
FAM169A, SPIN1, NAALADL2, VNN1, THAP6, GTF2E1
